# VIPR1

Organism: Homo sapiens
Source: miEAA, miRTarBase mature

microRNAs (12):
hsa-miR-1224-3p hsa-miR-1260a hsa-miR-1260b hsa-miR-3940-5p hsa-miR-4494 hsa-miR-4499 hsa-miR-4507 hsa-miR-4513 hsa-miR-500a-3p hsa-miR-532-3p hsa-miR-6749-3p hsa-miR-6855-3p
